Transcription factor: Etv6 (ets variant 6) (part 3 of 3)
Species: Mus musculus
Database: UniBind robust binding sites
Method: ChIP-seq peaks with a well-placed motif match, within 1000 bases of a transcription start site; from most of the collection's experiments

Genes with a site, most supported first, continued:
Crlf3, Zfp207, Lig3, Gm11423, Slfn2, ENSMUSG00000083161, Slfnlnc, AA465934, Taf15, Aatf, Ggnbp2, Bcas3, Brip1, Brip1os, Ints2, Ypel2, ENSMUSG00000096205, Srsf1, Gm11508, Vezf1, Msi2, C030037D09Rik, Luc7l3, Abcc3, Slc35b1,
Gm29477, Spop, Abi3, Gngt2, Ube2z, Snx11, Kpnb1, Socs7, Lasp1, Rpl19, Fbxl20, Ikzf3, Msl1, Gm12359, Casc3, Wipf2, Eif1, Klhl11, Acly, Atp6v0a1, Naglu, ENSMUSG00000064702, ENSMUSG00000065251, Arl4d, G6pc3,
Hrob, Atxn7l3, Ubtf, Eftud2, Dnaaf19, Hexim2, ENSMUSG00000085733, Plekhm1, Kansl1, Tlk2, ENSMUSG00000099681, Cyb561, Gm9910, Limd2, ENSMUSG00000075480, Pecam1, Milr1, Bptf, Nol11, Gm11714, Prkar1a, Cdc42ep4, Nat9, Slc38a12, Gga3,
Mrps7, Slc25a19, Tmem94, Trim65, Fbf1, Srp68, Ubald2, Prpsap1, Snhg16, Snord1c, Tmc8, Socs3, Cbx8, Baiap2, Gm11767, ENSMUSG00000093264, Pcyt2, Aspscr1, Cenpx, Lrrc45, Ccdc57, Csnk1d, Foxk2, Qtgal, Rab10,
Gm26520, Ubxn2a, Atad2b, Gdf7, Pum2, Sdc1, Laptm4a, Ttc32, Rdh14, Gm49326, Gm48398, Gm19196, ENSMUSG00000113745, Tmem18, Dld, Dus4l, Cog5, Pik3cg, Ccdc71l, Sypl1, 4933406C10Rik, Snx13, Bzw2, Ankmy2, Hectd1,
Heatr5a, ENSMUSG00000094826, Baz1a, Gm20403, Ppp2r3c, Prorp, Mipol1, Prps1l3, Mia2, Rps29, ENSMUSG00000099021, ENSMUSG00000105788, ENSMUSG00000106279, ENSMUSG00000099250, ENSMUSG00000105145, ENSMUSG00000105398, Vcpkmt, ENSMUSG00000112950, Frmd6, ENSMUSG00000113900, Actr10, Arid4a, 3110056K07Rik, Timm9, 2700049A03Rik,
Jkamp, L3hypdh, Dhrs7, Ppm1a, Trmt5, Slc38a6, Mthfd1, Gm47525, Zbtb25, Fntb, Fut8, ENSMUSG00000112150, Gphn, Gm48226, Pigh, Zfp36l1, Susd6, Gm47941, Riox1, Gm26571, Aldh6a1, Lin52, Abcd4, Acyp1, Fos,
Irf2bpl, Gstz1, Pomt2, Tshr, Cep128, Galc, Gm47439, Gpr65, Calm1, Ppp4r3a, D130020L05Rik, Trip11, ENSMUSG00000093579, Cpsf2, Ndufb1, Vrk1, ENSMUSG00000079359, Bcl11b, Ppp2r5c, Zfp839, Traf3, Trmt61a, Atp5mj, ENSMUSG00000103898, Pacs2,
Tedc1, ENSMUSG00000101814, Akr1c13, Klf6, Lgals8, AW209491, Vps41, Elmo1, H2ac13, H2bc13, ENSMUSG00000105014, H3c10, Gm11292, H4c9, H4c8, Gm11335, H2ac10, ENSMUSG00000105109, H3c7, H3c4, ENSMUSG00000105924, H2bc4, H2ac6, ENSMUSG00000088030, ENSMUSG00000104997,
H4c3, Gmnn, Sox4, E2f3, Irf4, Psmg4, Fars2, Lyrm4, ENSMUSG00000114800, Ssr1, Snrnp48, Eef1e1, Ranbp9, ENSMUSG00000113987, Nup153, Fgd3, Cks2, Auh, Thoc3, Rnf44, Uimc1, Ddx46, Macroh2a1, Ubqln1, Gm3325,
Zfp367, Gm47513, Cdk20, ENSMUSG00000113696, ENSMUSG00000110393, Zfp369, Rsl1, Gm17039, Gm28044, Zfp953, Zfp273, Fastkd3, Mtrr, Ndufs6, Lpcat1, Erap1, ENSMUSG00000114554, Ccnh, Cox7c, Ssbp2, Msh3, Dhfr, Zfyve16, Hmgcr, Tnpo1,
Kdg4, Slc30a5, Pik3r1, Gm48684, Pde4d, Mir1904, Mier3, Mtrex, Dhx29, Nnt, ENSMUSG00000116207, Fhit, Cep15, Gm49355, Gm48860, Nr1d2, Ppp3cb, 1810062O18Rik, Chchd1, ENSMUSG00000097577, Vcl, ENSMUSG00000114288, Gm26660, Anxa11, ENSMUSG00000114785,
Tkt, Sfmbt1, Pbrm1, Gnl3, Bap1, Phf7, Dnah1, Gm49217, Sh3bp5, Hacl1, Btd, Gm49387, Ncoa4, Glud1, Shld2, Bmpr1a, Wapl, ENSMUSG00000115007, Psmc6, Gm48917, Cnih1, Gm48933, Ktn1, Naa30, Parp2,
Rpph1, Osgep, Apex1, Gm49342, Pnp, Rnase4, Ang, Hnrnpc, Gm43766, Tox4, Rab2b, Traj6, Traj1, Oxa1l, Psmb5, Homez, Ngdn, Thtpa, Dcaf11, ENSMUSG00000053588, Sdr39u1, Cryl1, Eef1akmt1, 1700039M10Rik, Fgf9,
Rcbtb1, Spata13, Mipep, Mipepos, Kpna3, Gm37820, Wdfy2, Mir8098, Neil2, Zfp395, Trim35, 1700001G11Rik, Ppp2r2a, Kctd9, Cdca2, ENSMUSG00000114446, 9930012K11Rik, Pdlim2, Dok2, Esd, Lcp1, Slc25a30, Serp2, Gm30246, Ccdc122,
Lacc1, Wbp4, Elf1, Diaph3, Cln5, Rbm26, Mir17hg, Ipo5, Gpr18, Tmtc4, Fbxo4, Rimoc1, Gm2093, Card6, Ptger4, Fyb1, Il7r, Spef2, Amacr, Tars1, Myo10, ENSMUSG00000115641, Rrm2b, ENSMUSG00000115249, Klf10,
Trps1, Mir1907, Mtbp, Mrpl13, Zhx2, Gm37947, Cyrib, St3gal1, Chrac1, Arc, ENSMUSG00000101132, Gm37042, ENSMUSG00000099034, Ccdc166, Gpaa1, Hsf1, Bop1, Slc33a2, Eif3d, Ncf4, Triobp, H1f0, Gm49544, Polr2f, 1700088E04Rik,
Pla2g6, Gm49412, Apobec3, Cbx7, ENSMUSG00000088219, Tnrc6b, Gm49512, Mrtfa, 4930483J18Rik, Rangap1, Polr3h, Xrcc6, Desi1, Cenpm, Ndufa6, Rrp7a, Cyb5r3, Gm49463, Parvg, Rtl6, Lncppara, Tubgcp6, Hdac10, Dennd6b, Pus7l,
Irak4, Twf1, Scaf11, Slc38a1, Slc38a2, Rpap3, Rapgef3, Hdac7, Kansl2, Ddx23, Tuba1a, Gm49450, Tuba1c, Racgap1, Dip2b, Atf1, Cela1, Galnt6, Nr4a1, Eif4b, Itgb7, Prr13, Dnaja3, Glyr1, Ubn1,
ENSMUSG00000087168, Clec16a, ENSMUSG00000087384, Parn, Bfar, Pphln1-ps1, Nde1, Mzt2, Mapk1, Ccdc116, Ydjc, Rimbp3, Ess2, Ranbp1, Trmt2a, Comt, Txnrd2, Rtp4, Bcl6, Gm37419, Gm31814, Ccdc50, Gm32679, ENSMUSG00000116946, Ppp1r2,
Dlg1, Senp5, Pigx, Cep19, Nrros, Ubxn7, Tfrc, Lrch3, Hspbap1, Parp9, Dtx3l, Rmp64, Plcxd2, Cd47, Bbx, ENSMUSG00000022639, Nfkbiz, Cpox, Riox2, Pros1, D16Ertd472e, Mir155, Sod1, Scaf4, Mis18a,
Donson, Gm10785, Atp5po, ENSMUSG00000087190, Setd4, Chaf1b, Brwd1, ENSMUSG00000117289, B230307C23Rik, ENSMUSG00000097874, Snx9, Tulp4, Ezr, Rnaset2b, Gm49721, Tagap, Rnaset2a, Gm49673, Airn, Mrpl18, Tcp1, Acat2, Riok2, Gm53028, Ppp2r1a,
Gm49761, Zfp983, ENSMUSG00000117070, Zfp229, Zfp946, ENSMUSG00000098164, Zfp213, Amdhd2, Ccnf, Pkd1, Rps2, Snora64, Snora78, ENSMUSG00000090101, Msrb1, Rab40c, Capn15, 1700022N22Rik, Pgap6, Axin1, Luc7l, Ergic1, Dusp1, Crebrf, Bnip1,
Ggnbp1, Bak1, Uqcc2, Hmga1, Gm49774, Ilrun, Def6, Fance, Fkbp5, ENSMUSG00000066170, ENSMUSG00000097714, Srpk1, Brpf3, Gm49864, Pim1, Gm26885, Rnf8, ENSMUSG00000098374, ENSMUSG00000117376, Cmtr1, Zfand3, Gm50019, Btbd9, Gm50240, Slc37a1,
ENSMUSG00000118295, ENSMUSG00000013562, Zfp871, ENSMUSG00000091968, Zfp799, Cyp4f41-ps, Zfp472, Adamts10, Rab11b, ENSMUSG00000090952, Zbtb22, Slc39a7, Rxrb, Gm20427, Gm50336, H2-DMb2, Btnl2, Atf6b, Vars1, Msh5, Abhd16a, D17H6S53E, Gm20522, Prrc2a, Gm17705,
Lta, Mir6974, H2-D1, Cchcr1, Tcf19, Ddr1, Atat1, Mir1894, ENSMUSG00000073405, BC023719, Polr1has, Polr1h, Cenpq, Mmut, Tjap1, Zfp318, Dnph1, Mrpl2, Klc4, Cul7, Mea1, Klhdc3, Tbcc, Ubr2, Taf8,
Dazl, Plcl2, Zfp959, Stap2, Chaf1a, Hdgfl2, Uhrf1, Safb2, Safb, Lonp1, Vav1, Vapa, Ddx11, Gm9320, Spdyaos, Memo1, Heatr5b, Gpatch11, Eif2ak2, Gemin6, Mta3, Prepl, Camkmt, Calm2, Msh2,
Fbxo11, Foxn2, Zeb1, ENSMUSG00000063087, ENSMUSG00000103138, Epc1, Mir1893, Gm28529, Rab18, Thoc1, Rbbp8, Gm50069, Gprasp3, Ttc39c, Gm50063, Ss18, Rprd1a, Sap130, Iws1, Apc, Gm10548, Brd8, Kif20a, Pfdn1, Tmco6,
Diaph1, Ndfip1, Nr3c1, Fem1c, Slc12a2, Dctn4, Nars1, Malt1, Afg3l2, Tcf4, 4930503L19Rik, Stard6, Poli, Mex3c, Smad4, Rpl17, Gm23301, Snord58b, Epg5, Adnp2, Rbfa, Ctdp1, Gm50209, Nfatc1, Atp9b,
Cndp2, Kmt5b, ENSMUSG00000024869, Gm16312, Nudt8, 4833408A19Rik, Gstp1, ENSMUSG00000097233, Rad9a, Gm30082, Pold4, Rbm4b, Actn3, Zdhhc24, Brms1, 4930481A15Rik, Rela, Ehbp1l1, Scyl1, Malat1, Gm37376, Atg2a, Sf1, ENSMUSG00000079467, Ppp1r14b,
Nudt22, Trpt1, Fermt3, Stip1, ENSMUSG00000118280, Snord22, Gm23246, Stx5a, Bscl2, Uqcc3, Ints5, Fth1, Fads2, Ddb1, Tkfc, Vps37c, Cd5, Cd6, ENSMUSG00000099757, Patl1, Zfp91, Gm44505, Tle4, Psat1, Vps13a,
ENSMUSG00000046388, Gcnt1, Rfk, Smc5, Pabir1, Smarca2, Rfx3, Uhrf2, Tnks2, Marchf5, Cpeb3, Slc35g1, Ccnj, Lcor, Cwf19l1, Kazald1, Btrc, ENSMUSG00000114673, Armh3, 4930505N22Rik, Hps6, Nolc1, Nfkb2, 4833438C02Rik, Fbxl15,
Actr1a, Slk, Add3, ENSMUSG00000097636, Dusp5, Gm50394, Gm16299, Ablim1, Fhip2a, B230217O12Rik, Cacul1, ENSMUSG00000092655, Eif3a, Grk5, Zfp950, Nmt2, Dclre1c, Fam107b, Phyh, Upf2, Echdc3, Il2ra, Vim, Arl5b, Nsun6,
ENSMUSG00000086340, Mir7655, Apbb1ip, Abi1, Pnpla7, Mrpl41, Tprn, Anapc2, Ssna1, Uap1l1, Fut7, C8g, Fbxw5, Edf1, Rabl6, Inpp5e, Sec16a, 0610009E02Rik, Notch1, Rexo4, Med27, Rapgef1, Odf2, Set, Zdhhc12,
BC005624, Usp20, Fnbp1, ENSMUSG00000050592, Uck1, Slc25a25, Eeig1, Gapvd1, Hspa5, Psmd5, Phf19, Gm13448, Rab14, Mrrf, Rbm18, Rpl35, Ppp6c, Acvr2a, Orc4, Mbd5, Epc2, Cytip, Marchf7, Ifih1, Spc25,
Dync1i2, Metap1d, Map3k20, Ola1, Atp5mc3, Nfe2l2, E030042O20Rik, Agps, Plekha3, Ube2e3, Dusp19, Zswim2, Zdhhc5, Clp1, Slc43a3, Mtch2, Ptpmt1, ENSMUSG00000091037, Cstpp1, Harbi1, Atg13, Dgkz, Phf21a, Api5, Gm10801,
Prr5l, Cd44, Abtb2, Hipk3, Qser1, Kif18a, Ccdc34, Katnbl1, Arhgap11a, Zfp770, Spred1, Plcb2, Knl1, Ino80, Haus2, Lrrc57, Mapda, Lcmt2, Serf2, Spata5l1, Atp8b4, Itpripl1, Stard7, ENSMUSG00000103957, Anapc1,
Tmem87b, Slc20a1, Gm56350, Nop56, Ddrgk1, Atrn, ENSMUSG00000085566, Smox, Pcna, ENSMUSG00000087377, Kif16b, Kat14, Pet117, Polr3f, Dzank1, Gzf1, Zfp1001, Pygb, Abhd12, Fam110a, Tpx2, Pdrg1, Tspyl3, Kif3b, Asxl1,
2500004C02Rik, Commd7, Mapre1, Cbfa2t2, Pxmp4, Dynlrb1, Pigu, Mir695, Ggt7, Trpc4ap, Edem2, Dlgap4, 4930405A21Rik, Tgif2, 5730471H19Rik, Dsn1, Rbl1, Blcap, Platr27, Dhx35, Top1, Zhx3, Srsf6, Ift52, Mybl2,
Fitm2, ENSMUSG00000053353, Ctsa, Neurl2, Pcif1, Stau1, Znfx1, Zfas1, Gm25878, ENSMUSG00000098430, Ube2v1, Cebpb, Adnp, Atp9a, Aurka, Cstf1, Cass4, Rbm38, Zbp1, Pmepa1, Pmepa1os, Rab22a, Ppp4r1l-ps, Npepl1, Lsm14b,
Osbpl2, Ogfr, Slc17a9, Helz2, Tpd52l2, Pcmtd2, Polr3k, ENSMUSG00000088004, Snx16, E2f5, Pde7a, Hps3, Hltf, Rpl22l1, ENSMUSG00000103827, Phc3, Skil, Zfp639, Zfp267, Gm43822, Pgrmc2, Noct, Ndufc1, 5031434O11Rik, Gm38200,
Setd7, ENSMUSG00000104166, Gm20402, Cog6, Nhlrc3, Proser1, Rnf13, Tsc22d2, Serp1, Eif2a, ENSMUSG00000106553, Siah2, 4930593A02Rik, Gpr171, Miso1, Ssr3, ENSMUSG00000048916, Lekr1, Kpna4, Etfdh, 4930579G24Rik, Gm37493, Smg5, Pmf1, Ubqln4,
Lamtor2, Arhgef2, ENSMUSG00000093390, Ash1l, Dap3, Rusc1, Fdps, ENSMUSG00000105204, Scamp3, Gba1, Krtcap2, Trim46, Zbtb7b, Ube2q1, 4632404H12Rik, Il6ra, Gm42809, Hax1, Gm19710, Ltap1, Ubap2l, Gm53012, Jtb, Slc39a1, Crtc2,
Gatad2b, Ilf2, Snapin, S100a13, S100a1, S100a3, S100a10, Psmd4, Mindy1, Cers2, ENSMUSG00000093424, Ctss, Ensa, Aph1a, Anp32e, H3c14, Gm42743, Gm20628, H2bc18, ENSMUSG00000097299, ENSMUSG00000097539, ENSMUSG00000094812, Notch2, Wars2, Man1a2,
Ptgfrn, ENSMUSG00000083546, Cd2, Atp1a1, Slc22a15, Nras, Gm15471, Ddx20, Rap1a, Wdr77, Atp5pb, Gm42890, AI504432, Ampd2, Gm12500, Atxn7l2, Sars1, Cfap276, Elapor1, ENSMUSG00000088185, Gm43435, Wdr47, Prmt6, Gm9889, Dph5,
A930005H10Rik, Extl2, Slc30a7, Slc72a1, Ptbp2, Alg14, Gclm, Usp53, Snora24, ENSMUSG00000104960, Larp7, Zgrf1, Ostc, Slc9b2, Nfkb1, Dnajb14, Dapp1, Pdlim5, Pkn2, 9530052C20Rik, Lmo4, Sh3glb1, Odf2l, Ctbs, Fubp1,
Dnajb4, Usp33, Rps20, Gm24016, Bpnt2, Sdcbp, Nsmaf, Plekhf2, Ccne2, Pdp1, 1700123M08Rik, Tmem67, Tmem64, Ripk2, Parail, Wwp1, Tstd3, Mms22l, ENSMUSG00000087049, Zfp292, Tzmp1, Topors, Aptx, Ubap2, Kif24,
Nudt2, Dctn3, Dnajb5, ENSMUSG00000087142, Rnf38, Fbxo10, Slc25a51, Xpa, Anp32b, Abca1, Rad23b, Ecpas, Tmem268, Cdk5rap2, Dmac1, Mllt3, Gm12631, Mtap, Jun, Pgm1, Leprot, Pde4b, Slc35d1, Yipf1, Txndc12,
Btf3l4, Nrdc, Eps15, Faf1, Foxd2, Foxd2os, Stil, Mob3c, Rad54l, ENSMUSG00000028700, Gpbp1l1, C530005A16Rik, Akr1a1, Ccdc163, Mmachc, Hpdl, Dynlt4, Rnf220, Elovl1, Cdc20, Slc2a1, Ccdc30, Ctps1, Nfyc, Smap2,
Trit1, Macf1, Akirin1, Cdca8, Airim, Mrps15, Clspn, Sfpq, Zscan20, Phc2, Yars1, S100pbp, Bsdc1, Iqcc, Txlna, Pef1, Pum1, Gmeb1, ENSMUSG00000077323, Gm28872, Snora16a, Snhg12, ENSMUSG00000105911, Phactr4, Atp5if1,
Gm12999, Rpa2, ENSMUSG00000081647, Fgr, Wasf2, Hmgn2, Paqr7, Aunip, Rsrp1, Srrm1, Pnrc2, Kdm1a, Cdc42, ENSMUSG00000085823, Pla2g5, Tmco4, Micos10, Rcc2, Szrd1, Fbxo42, Fbxo6, Srm, Tardbp, Eno1, Rpl22,
Kcnab2, A430005L14Rik, Ssu72, Acap3, Pusl1, Sdf4, B3galt6, 9430015G10Rik, Fam133b, Gm43017, Pex1, Rbm48, Cldn12, Abcb1b, Gm5106, Crot, ENSMUSG00000099209, Gm37153, Phtf2, Tmem60, Ptpn12, Gm43215, Napepld, ENSMUSG00000106269, Tomm7,
Klhl7, Abcb8, Slc4a2, Fastk, Tmub1, ENSMUSG00000105858, Abcf2, Nub1, Prkag2, 2900005J15Rik, Xrcc2, Rbm33, Selenoi, Slc35f6, Mir5625, Cenpa, Tmem214, Agbl5, Eif2b4, Snx17, Nrbp1, Gm9970, Slc4a1ap, Supt7l, Fosl2,
Pisd, Prr14l, Depdc5, Maea, Nsd2, Poln, Haus3, Add1, Mir7036b, Nop14, Grk4, Htt, Tbc1d14, Slc2a9, Zfp518b, Gm43456, Fbxl5, Gm43182, Lap3, Med28, Dhx15, 9230114K14Rik, Rfc1, Lias, Rpl9,
Smim14, Gm43552, ENSMUSG00000107195, Rhoh, Guf1, ENSMUSG00000107291, Gnpda2, Commd8, Gm43717, Tec, Slain2, ENSMUSG00000052154, Fryl, Usp46, Fip1l1, Ppat, Paics, Rufy3, Grsf1, Uso1, 2010109A12Rik, Ccni, Ccng2, Bmp2k, Gm9484,
5430416N02Rik, ENSMUSG00000098711, ENSMUSG00000098793, Gm42690, Lin54, Aff1, Lrrc8b, Zfp644, Gm28039, Btbd8, Glmn, Rpap2, Gfi1, ENSMUSG00000090030, Ccdc18, Tmed5, Tmem175, Gak, Dgkq, Gm15446, Gtpbp6, Zfp605, Ddx51, Noc4l, Chek2,
Hscb, Srrd, Hps4, 2900026A02Rik, Ficd, Sart3, Iscu, Tchp, Git2, Gm57857, Rnf10, Sirt4, Cit, Oas1c, Oas1b, Mapkapk5, Adam1a, Gm42878, Acad10, Brap, Fam216a, Gpn3, Orai1, ENSMUSG00000106555, Diablo,
Clip1, Gm43797, Snrnp35, Tmed2, ENSMUSG00000104932, Bri3bp, Aacs, Mrps17, Nipsnap2, Psph, Cct6a, Gusb, Crcp, Asl, Tmem248, Gm6598, Gm43372, Bud23, Dnajc30, Baz1b, Pom121, Prkrip1, Ap1s1, Trim56, Srrt,
Slc12a9, ENSMUSG00000029720, Fbxo24, Lrch4, Spacdr, Cnpy4, Taf6, Zfand2a, Mafk, Eif3b, Iqce, Card11, Foxk1, Actb, Rnf216, Spdye4b, Rbak, Zfp12, Daglb, Aimp2, ENSMUSG00000079109, Lmtk2, Tecpr1, Gm43267, Trrap,
Smurf1, Arpc1a, Arpc1b, Atp5mf, Gtf3a, Mtif3, Polr1d, Gm15409, ENSMUSG00000108207, B3glct, Brca2, ENSMUSG00000106734, Samd9l, Coxfa4, Tmem168, Smim30, 1110019D14Rik, Mdfic, Tes, Gm15473, St7, ENSMUSG00000098567, ENSMUSG00000098767, ENSMUSG00000098874, Lsm8,
ENSMUSG00000106874, Pot1a, Gcc1, Atp6v1f, Nrf1, Klhdc10, Tmem209, Ssmem1, Trim24, Trbv12-2, Trbj1-4, Trbj1-5, Trbj1-6, Trbj1-7, Ephb6, Cul1, ENSMUSG00000052241, Gm25283, Rny3, Pdia4, Zfp212, Zfp746, Krabd3, Gm16630, Gimap4,
Gimap1, Gm28053, ENSMUSG00000044867, Pals2, Hnrnpa2b1, Cbx3, Kbtbd2, ENSMUSG00000108080, Nt5c3, Vmn1r4, Lancl2, Vopp1, Tigd2, Mad2l1, Rpia, Thnsl2, Chmp3, ENSMUSG00000107406, Immt, Gm44771, Ggcx, Pole4, Sema4f, ENSMUSG00000079511, Ccdc142,
Mthfd2, Gm43890, Bola3, Tet3, Stambp, Nat8f4, Tia1, Gmcl1, Gm44036, Aplf, E230015B07Rik, Cnbp, ENSMUSG00000107798, Abtb1, Gm15612, Nr2c2, Arl6ip5, Foxp1, Ppp4r2, Crbn, Arl8b, Edem1, Rad18, Vhl, Tatdn2,
Vgll4, Tamm41, Rpl32, Snora7a, Ankrd26, Dcp1b, Pex26, Lpcat3, Chd4, Mir7045, Gapdh, Rad51ap1, Ferry3, Tigar, Parp11, Foxm1, Rhno1, 2310001H17Rik, Cd69, Ybx3, Smim10l1, Etv6, Borcs5, Crebl2, Gpr19,
2810454H06Rik, Cdkn1b, Lockd, Atf7ip, Gm44140, H2aj, ENSMUSG00000105415, Arhgdib, Dera, Aebp2, Gm44013, Cmas, Etfrf1, Dnai7, ENSMUSG00000087277, Gm44428, Fgfr1op2, Ints13, Tm7sf3, Ppfibp1, Klhl42, Cnot3, ENSMUSG00000085039, Leng1, Gm15929,
Ppp1r12c, Ppp6r1, Gm44878, Ube2s, Isoc2b, Isoc2a, Zfp418, Clcn4, Mir5620, Zik1, Zfp551, Mzf1, Lig1, Zswim9, Strn4, Fkrp, Prkd2, Ccdc61, ENSMUSG00000086533, Irf2bp1, Fbxo46, Clptm1, Tomm40, Lncob1, Pvr,
ENSMUSG00000090075, Zfp108, Zfp94, Irgq, Gm53033, Pou2f2, Gsk3a, Cic, Bckdha, Exosc5, Snrpa, Actmap, Coq8b, Sertad1, Zfp607b, Zfp607a, Zfp974, Zfp850, Plekhg2, Gmfg, Fbxo17, Sirt2, Nfkbib, Hnrnpl, Gm44702,
Actn4, Zfp790, Zfp383, Zfp146, Gm5113, Cox7a1, Capns1, E130208F15Rik, Hcst, Nfkbid, Psenen, U2af1l4, Gm49396, Zbtb32, Rbm42, Usf2, ENSMUSG00000097750, Fxyd5, Mir7050, Scn1b, Gramd1a, Cebpg, ENSMUSG00000108333, Cep89, Faap24,
Gm33989, Etfb, Etfbl, Zfp175, Gm44818, Josd2, Gm15545, Prmt1, Irf3, Bcl2l12, Prr12, Gm45713, Flt3l, Ppfia3, Mtag2, Gm45619, Ldha, E2f8, Gm2788, Prmt3, Nipa2, ENSMUSG00000087178, Klf13, Chd2, Ticrr,
Sema4b, Unc45a, Blm, Iqgap1, 3110040N11Rik, Gm45845, Gm45016, Tm6sf1, Gm45014, Mex3b, ENSMUSG00000109383, ENSMUSG00000085080, Ctsc, Picalm, 2310010J17Rik, Tmem126b, Pcf11, Prcp, Rsf1, Aamdc, ENSMUSG00000086477, Rab6a, Fam168a, Fchsd2, Arap1,
Lamtor1, Tomt, Rhog, Rrm1, Mrpl17, Akip1, Zfp143, ENSMUSG00000073867, Eif4g2, Zbed5-ps, Pik3c2a, ENSMUSG00000108461, Smg1, 4930583K01Rik, Gde1, Thumpd1, Polr3e, Mettl9, ENSMUSG00000053358, Rbbp6, ENSMUSG00000108452, Il21r, Mir7058, Lat, Spns1,
Nfatc2ip, Gm45141, Cln3, Apobr, Ypel3, ENSMUSG00000055323, Aldoa, Kctd13, Itgal, Zfp747l1, Zfp764, Prr14, Fbrs, Srcap, 1700008J07Rik, Orai3, Gm21974, Vkorc1, Bckdk, Fus, Pycard, Gm45205, Rusf1, Bub3, Oat,
Eef1akmt2, Abraxas2, Uros, Bccip, Echs1, Rnh1, Rassf7, Gatd1, Pidd1, Rplp2, Tspan4, Polr2l, Cd81, R74862, Nap1l4, Tnfrsf26, E230032D23Rik, Nadsyn1, Dhcr7, Ppfia1, Stxbp2, Map2k7, Gm49320, Irs2, 9530052E02Rik,
Ankrd10, Mir7238, Mcf2l, Upf3a, Erich1, ENSMUSG00000074461, Mrps31, Gm45453, Tacc1, Ddhd2, Gm17484, Hgsnat, Fnta, Erlin2, Rab11fip1, Tti2, Snord13, Gtf2e2, ENSMUSG00000049476, Saraf, Gm29243, Mfhas1, Vps37a, Cnot7, Cyp4v3,
Ufsp2, Cfap96, Lrp2bp, Ankrd37, Acsl1, Irf2, Gm16675, Ing2, ENSMUSG00000074357, Dctd, Galnt7, ENSMUSG00000110289, Cbr4, Tma16, Nat2, Atp6v1b2, Slc18a1, Zfp781a, Zfp868, Homer3, Upf1, Crtc1, Ssbp4, Jund, ENSMUSG00000080058,
Ifi30, ENSMUSG00000110575, Ccdc124, Myo9b, Haus8, Ocel1, Bst2, Zfp882, Slc35e1, ENSMUSG00000097000, Med26, Hmox1, 1700092C02Rik, Slc10a7, Rbmxl1, Lsm6, Mmaa, ENSMUSG00000097174, Otud4, Gm45778, Asf1b, Gm10644, Samd1, Mir8111, Rfx1,
C330011M18Rik, Brme1, Cc2d1a, Gm26887, Mri1, G430095P16Rik, Calr, ENSMUSG00000087685, Trir, Tnpo2, Fbxw9, A230103J11Rik, Cnep1r1, Adcy7, Brd7, Snx20, Rbl2, Amfr, Bbs2, Nup93, Ciapin1, Coq9, Cnot1, 4930513N10Rik, Got2,
Tk2, Cmtm3, Pdp2, Phaf1, Tradd, Fbxl8, Carmil2, Wwp2, Glg1, Rfwd3, Cfdp1, Wwox, Maf, Cmc2, Cenpn, Gan, Sdr42e1, Gse1, 1700016A09Rik, Gins2, ENSMUSG00000097773, Cdt1, Trappc2l, Galns, Gm45894,
Rpl13, ENSMUSG00000064450, Tcf25, 2310022B05Rik, Map10, Tarbp1, Gm45805, Alkbh8, Cwf19l2, Kbtbd3, Aasdhppt, Jrkl, Mtmr2, Cep57, Fam76b, Mrpl4, Raver1, ENSMUSG00000086016, ENSMUSG00000111497, Keap1, Atg4d, Cdkn2d, Qtrt1, Gm16853, Dnm2,
Ldlr, ENSMUSG00000097155, Acp5, Zfp809, Bbs9, Vps26b, Ncapd3, Snx19, ENSMUSG00000111109, Prdm10, 4930517E14Rik, Nfrkb, Gm27201, St3gal4, 4930581F22Rik, Tirap, Ddx25, Pus3, Gramd1b, Sc5d, Dpagt1, H2ax, ENSMUSG00000105072, Gm48853, Gm3953,
Kmt2a, ENSMUSG00000110773, Atp5mg, Cd3e, Gm48720, Cep164, ENSMUSG00000063543, Usp28, Pts, Gm47077, Fdxacb1, Cfap68, Npat, Atm, Idh3a, Dnaja4, Psma4, AY074887, Etfa, Ptpn9, Ppcdc, Scamp2, Ulk3, Csk, Adpgk,
Bbs4, Myo9a, Senp8, Gm20275, Pias1, Aagab, Iqch, Smad3, Dis3l, ENSMUSG00000095738, Clpx, Spg21, Pclaf, Ciao2a, Usp3, Mir3109, Rnf111, Sltm, Rfx7, 4930509E16Rik, Leo1, Mto1, Gm17324, Irak1bp1, Tent5a,
Rwdd2a, Pgm3, Syncrip, Tmed3, Plscr1, Gm29395, Xrn1, ENSMUSG00000097777, Atp1b3, ENSMUSG00000056418, Rasa2, Nmnat3, Copb2, ENSMUSG00000051074, Stag1, Aste1, Nek11, Pcbp4, Gm28959, Gpr62, Dcaf1, Manf, ENSMUSG00000090207, Nprl2, Cyb561d2,
Gnai2, Rbm5, Mon1a, Gmppb, Rnf123, Gpx1, Gm37401, Ndufaf3, ENSMUSG00000092915, ENSMUSG00000103103, Mir191, Ip6k2, Pfkfb4, Gm38004, Trex1, Cdc25a, Mir6236, Ptpn23, Als2cl, Tmie, Mlh1, Epm2aip1, Clasp2, Glb1, Tmppe,
Dync1li1, Tgfbr2, Cmc1, Gm17399, Exog, 4930516B21Rik, ENSMUSG00000111639, 1700020M21Rik, Ctnnb1, Tcaim, Zfp105, 1110059G10Rik, Kif15, Ccr5, 2010315B03Rik, Ppp2r3d, Suv39h1, Rbm3, Rbm3os, Bcor, Atp6ap2, Uba1, Usp11, Araf, Pgrmc1,
Steep1, Ube2a, Septin6, Sash3, Zfp280c, Enox2, Hprt1, Ints6l, Cd40lg, Fmr1, ENSMUSG00000098736, Vma21, F8a, Idh3g, Ssr4, Irak1, Mir718, Mir5132, Mecp2, Flna, Gdi1, Slc10a3, Dkc1, F8, Fundc2,
Mtcp1, Brcc3, Cmc4, Vbp1, Tab3, Zfx, Snx12, Med12, Ercc6l, Chmp1b2, Tent5d, Zmat1, Acsl4, Alg13, Vcf2, Gnl3l, Mageh1, 9530051G07Rik, Rragb, Sat1, Rps6ka3, Rbbp7, Txlng, Zrsr2, ENSMUSG00000086695,
Kdm5d
